Set: PMC6923859 F3
Species: Homo sapiens
Database: Enrichr library PFOCR Pathways 2023
Study: PMC6923859
Set type: genes read from a pathway figure of a published paper
Resource: https://pfocr.wikipathways.org/

Genes (52):
- PLD1 (phospholipase D1)
- HOXB9 (homeobox B9)
- HGF (hepatocyte growth factor)
- EGFR (epidermal growth factor receptor)
- MMP26 (matrix metallopeptidase 26)
- WNT5A (Wnt family member 5A)
- CDH1 (cadherin 1)
- AXIN2 (axin 2)
- NOTUM (notum, palmitoleoyl-protein carboxylesterase)
- WNT1 (Wnt family member 1)
- GAB1 (GRB2 associated binding protein 1)
- ENC1 (ectodermal-neural cortex 1)
- FZD2 (frizzled class receptor 2)
- OLIG2 (oligodendrocyte transcription factor 2)
- DVL3 (dishevelled segment polarity protein 3)
- SFRP1 (secreted frizzled related protein 1)
- CCL12
- TCF7 (transcription factor 7)
- GLI3 (GLI family zinc finger 3)
- MET (MET proto-oncogene, receptor tyrosine kinase)
- LEF1 (lymphoid enhancer binding factor 1)
- WNT3A (Wnt family member 3A)
- SKP2 (S-phase kinase associated protein 2)
- WNT7A (Wnt family member 7A)
- LRP5 (LDL receptor related protein 5)
- TCF7L2 (transcription factor 7 like 2)
- PLA2G7 (phospholipase A2 group VII)
- TBX3 (T-box transcription factor 3)
- CAT (catalase)
- APC (APC regulator of Wnt signaling pathway)
- FZD9 (frizzled class receptor 9)
- FZD7 (frizzled class receptor 7)
- ADAM10 (ADAM metallopeptidase domain 10)
- SHE (Src homology 2 domain containing E)
- FRAT1 (FRAT regulator of Wnt signaling pathway 1)
- ILK (integrin linked kinase)
- CCL2 (C-C motif chemokine ligand 2)
- CD44 (CD44 molecule (IN blood group))
- MYC (MYC proto-oncogene, bHLH transcription factor)
- PLAUR (plasminogen activator, urokinase receptor)
- JUN (Jun proto-oncogene, AP-1 transcription factor subunit)
- MMP7 (matrix metallopeptidase 7)
- TIMP1 (TIMP metallopeptidase inhibitor 1)
- CCR1 (C-C motif chemokine receptor 1)
- GSK3B (glycogen synthase kinase 3 beta)
- AKT1 (AKT serine/threonine kinase 1)
- BMP4 (bone morphogenetic protein 4)
- ID2 (inhibitor of DNA binding 2)
- LRP6 (LDL receptor related protein 6)
- WNT3 (Wnt family member 3)
- WNT7B (Wnt family member 7B)
- PLD2 (phospholipase D2)
